peptidase inhibitor activity
Saccharomyces cerevisiae S288C, Gene Ontology annotations

Binds to and stops, prevents or reduces the activity of a peptidase, any enzyme that catalyzes the hydrolysis peptide bonds.

Identifier: GO:0030414
Parent terms: is a enzyme inhibitor activity; is a peptidase regulator activity
Child terms with annotated genes: endopeptidase inhibitor activity (3)
Aspect: molecular function
Evidence codes: IBA biological aspect of ancestor; IDA direct assay

Genes annotated directly (2):
- TFS1 (Tfs1p): enables, IDA PMID:9521655; IBA
- YLR179C (uncharacterized protein): enables, IBA

Further genes annotated to more specific terms (3):
PAI3, PBI2, YHR138C
